Organism: Gallus gallus
Source: Gene Ontology annotations
Aspect: molecular function
Evidence codes: IBA biological aspect of ancestor; IEA electronic annotation; ISO sequence orthology; ISS sequence or structural similarity

Genes annotated directly (4):
- APCDD1 (APC down-regulated 1): enables, IEA; IBA; ISS
- WLS (wntless Wnt ligand secretion mediator): enables, IEA; IBA
- FZD4 (frizzled class receptor 4): enables, IBA; IEA; ISO PMID:11044615
- FRZB (frizzled related protein): enables, ISS; IBA; IEA

Genes annotated directly: enables, IBA; IEA (14):
FZD1, FZD10, FZD3, FZD6, FZD7, FZD8, FZD9, PTPRO, ROR1, ROR2, SFRP1, SFRP2, SFRP4, TRABD2B

Genes annotated directly: enables, IBA (6):
- FZD2 (frizzled class receptor 2)
- FZD5 (frizzled class receptor 5)
- LOC395991 (crescent)
- LOC417741 (secreted frizzled-related protein 2-like)
- MUSK (muscle associated receptor tyrosine kinase)
- SFRP5 (secreted frizzled related protein 5)

Genes annotated directly: enables, IEA (5):
TRABD2A, LRP5, CTHRC1, LRP6, APCDD1L

GO term: Wnt-protein binding
Binding to a Wnt-protein, a secreted growth factor involved in signaling.
Identifier: GO:0017147
Parent terms: is a protein binding
